InterPro Predicted Protein Domain Annotations
Organism: Homo sapiens
Source: Harmonizome
Protein domains predicted for gene products based on sequence similarity to known domain signatures

## Malcavernin
Genes: CCM2, CCM2L

## Transcriptional regulator TACO1-like
Genes: TACO1

## Tetrapyrrole biosynthesis, hydroxymethylbilane synthase
Genes: HMBS

## Adenomatous polyposis coli protein basic domain
Genes: APC, APC2

## Serine-rich coiled-coil domain-containing protein 1
Genes: CCSER1

## Ribonuclease III
Genes: DROSHA

## Immunoglobulin C2-set
Genes: CD2, CD4, VCAM1

## Ribosomal protein L15, conserved site
Genes: RPL27A

## Alpha-1-syntrophin
Genes: SNTA1

## HbrB-like
Genes: PRR5, PRR5L

## Developmental pluripotency-associated protein 3
Genes: DPPA3, FAM156A

## Uncharacterised protein family UPF0183
Genes: PHAF1, TBC1D32

## Transcription factor E3
Genes: TFE3

## Neural cell adhesion
Genes: NCAM1, NCAM2

## D-amino-acid oxidase
Genes: DAO, DDO

## Outer dense fibre protein 2-like
Genes: ODF2L

## Gap junction beta-3 protein (Cx31)
Genes: GJB3

## Thiamine pyrophosphate enzyme, C-terminal TPP-binding
Genes: HACL1, HACL2

## Phosphoribosyltransferase domain
Genes: APRT, HPRT1, PPAT, PRTFDC1, UMPS

## Gamma-secretase subunit Aph-1
Genes: APH1A, APH1B

## AAA ATPase, CDC48 family
Genes: VCP

## Zinc finger, C2H2, APLF-like
Genes: APLF

## F-actin-capping protein subunit beta
Genes: CAPZB

## Arginine-tRNA ligase
Genes: RARS1, RARS2

## Thymidylate synthase/dCMP hydroxymethylase domain
Genes: TYMS

## 3'5'-cyclic nucleotide phosphodiesterase PDE8
Genes: PDE8B

## Beta-ketoacyl synthase, active site
Genes: FASN, OXSM

## Opioid receptor
Genes: OPRD1, OPRK1, OPRL1, OPRM1

## Uncharacterised protein family UPF0249/HpnK
Genes: YDJC

## Ribosomal protein S17, conserved site
Genes: RPS11

